Organism: Schizosaccharomyces pombe
Source: PomBase single-locus phenotype annotations

Genes whose perturbation gives this phenotype (14):
- cdc10 (DNA-binding transcription factor, MBF transcription factor complex subunit Cdc10): cdc10-V50 (amino_acid_mutation, Not assayed or wild type, microscopy) PMID:7796804; cdc10-129 (amino_acid_mutation, Not assayed or wild type, microscopy) PMID:6943408
- cdc17 (ATP-dependent DNA replication ligase Cdc17): cdc17-K42 (amino_acid_mutation, Not assayed or wild type, microscopy) PMID:6943408; cdc17-M75 (amino_acid_mutation, Not assayed or wild type, microscopy) PMID:6943408; cdc17-L16 (amino_acid_mutation, Not assayed or wild type, microscopy) PMID:6943408
- cdc18 (MCM loader): cdc18-K46 (unknown, Not assayed or wild type, microscopy) PMID:6943408; cdc18-C(150-577) (partial_amino_acid_deletion, Overexpression, microscopy) PMID:9739083; cdc18+ (wild_type, Overexpression, microscopy) PMID:9739083; 3 more
- cdc20 (DNA polymerase epsilon catalytic subunit Cdc20): cdc20-P7 (unknown, Not assayed or wild type, microscopy) PMID:6943408; cdc20-M10 (unknown, Not assayed or wild type, microscopy) PMID:6943408
- cdc22 (ribonucleoside reductase large subunit Cdc22): cdc22-M45 (unknown, Not assayed or wild type, microscopy) PMID:6943408
- cdc23 (MCM-associated protein Mcm10): cdc23-M36 (amino_acid_mutation, Not assayed or wild type, microscopy) PMID:6943408
- cdc24 (DNA replication protein Cdc24): cdc24-M38 (partial_amino_acid_deletion, Not assayed or wild type, microscopy) PMID:6943408; cdc24-M44 (unknown, Not assayed or wild type, microscopy) PMID:6943408
- cdc27 (DNA polymerase delta subunit Cdc27): cdc27-K3 (amino_acid_mutation, Not assayed or wild type, microscopy) PMID:6943408; cdc27-P11 (amino_acid_mutation, Not assayed or wild type, microscopy) PMID:6943408; cdc27-M57 (unknown, Not assayed or wild type, microscopy) PMID:6943408
- cdc28 (ATP-dependent RNA helicase Cdc28): cdc28-P8 (unknown, Not assayed or wild type, microscopy) PMID:6943408
- chk1 (protein kinase Chk1): chk1+ (wild_type, Overexpression, microscopy) PMID:9034337
- mcm2 (MCM DNA helicase complex subunit Mcm2): cdc19-P1 (amino_acid_mutation, Not assayed or wild type, microscopy) PMID:6943408
- mcm4 (MCM DNA helicase complex subunit Mcm4): cdc21-M68 (unknown, Not assayed or wild type, microscopy) PMID:6943408
- rad4 (BRCT domain protein Rad4): rad4-116 (amino_acid_mutation, Not assayed or wild type, microscopy) PMID:9268024
- rum1 (CDK inhibitor Rum1): rum1delta (deletion, Other) PMID:7883794

Further genes annotated to more specific terms (39):
- cdc1 (DNA-directed DNA polymerase delta subunit Cdc1)
- cdc13 (G2/M B-type cyclin Cdc13)
- cdc14 (SIN component Cdc14)
- cdc2 (cyclin-dependent protein kinase Cdk1/Cdc2)
- cdc25 (protein tyrosine phosphatase Cdc25)
- cdc45 (DNA replication pre-initiation complex subunit Cdc45)
- cdc5 (splicing factor Cdc5)
- cdc6 (DNA-directed DNA polymerase delta Cdc6)
- crm1 (karyopherin/importin beta family nuclear export signal receptor Crm1)
- cut15 (karyopherin alpha Cut15)
- cut23 (anaphase-promoting complex TPR lobe subcomplex subunit Apc8)
- cut9 (anaphase-promoting complex TPR lobe subcomplex subunit Cut9/Apc6)
- cwf15 (protein Cwf15)
- dfp1 (Hsk1-Dfp1 kinase complex regulatory subunit Dfp1)
- dma1 (mitotic spindle checkpoint ubiquitin ligase Dma1)
- dpb2 (DNA polymerase epsilon catalytic subunit B Dpb2)
- hsk1 (Dbf4(Dfp1)-dependent protein kinase Hsk1)
- imp1 (importin alpha family nuclear import signal receptor adaptor Imp1)
- mcl1 (DNA polymerase alpha accessory factor Mcl1)
- mcm5 (MCM DNA helicase complex subunit Mcm5)
- mcm6 (MCM DNA helicase complex subunit Mcm6)
- mcm7 (DNA replication licensing factor Mcm7)
- mis4 (adherin Mis4)
- nap1 (histone H2A-H2B chaperone Nap1)
- nda3 (beta-1 tubulin)
- orc1 (origin recognition complex subunit Orc1)
- orc2 (origin recognition complex subunit Orc2)
- orc4 (origin recognition complex subunit Orc4)
- orc5 (origin recognition complex subunit Orc5)
- pol1 (DNA-directed DNA polymerase alpha catalytic subunit POL1)
- prp12 (U2 snRNP-associated protein)
- sds21 (serine/threonine protein phosphatase PP1 catalytic subunit Sds21)
- sfh1 (RSC complex subunit Sfh1)
- smc6 (Smc5-6 complex SMC P-loop ATPase subunit Smc6)
- spb70 (DNA-directed DNA polymerase alpha subunit Spb70)
- srk1 (MAPK-activated protein kinase Srk1)
- tif1 (translation initiation factor eIF4A Tif1)
- top3 (DNA topoisomerase III)
- ubc11 (ubiquitin-conjugating enzyme E2-C Ubc11)

Phenotype: elongated mononucleate aseptate vegetative cell
A cell morphology phenotype in which a vegetative cell is elongated, has no septum, and contains one nucleus.
Identifier: FYPO:0005773
Synonyms: elongated aseptate mononucleate vegetative cell; elongated mononucleate aseptate cells during vegetative growth
Parent terms: is a elongated aseptate vegetative cell; is a elongated mononucleate vegetative cell; is a aseptate mononucleate vegetative cell
Child terms with annotated genes: inviable elongated mononucleate aseptate cell (46); elongated mononucleate aseptate cell with cell cycle arrest in mitotic S-phase (1)
